Organism: Homo sapiens
Source: ChEA3 tissue library, innate immunity
Content: genes co-expressed with the factor in samples of this tissue

Co-expressed genes (300):
SSBP3, ATN1, NUMBL, ZMIZ1, EP400, GATAD2A, CIC, CIZ1, CNTNAP4, FOXK2, ATXN2, TNRC18, ERF, STRN4, PRR12, POM121C, SETD1A, BRD4, ZBTB12, ANKRD13B, HNRNPUL1, GDI1, SMARCA4, U2AF2, FAM193A,
PHC1, GATAD2B, TIAL1, LENG8, ANKRD11, SAMD1, ARID1A, MTA1, SCRIB, CBARP, CSNK1D, SBF1, CRTC1, SRRM1, KMT2B, PLPPR3, TFAP2A, CTIF, ZNF229, SETD5, KIF21B, SF1, SKI, WIZ, MT-ND4,
ZSCAN18, PKD1, TNPO2, PRRC2B, NOTCH1, TCF3, RAI1, FAM131B, KCTD13, SYNGAP1, PIK3R2, ARAP3, PRKCSH, RBM33, SRCAP, IRGQ, NSMF, UPF3A, ZNF512B, PHF12, MAPK8IP3, IQCE, GIT1, FAM219A, NPIPB3,
CNOT12, RP11-259G18.2, ARHGAP33, MTSS2, CSNK1E, CHD4, STXBP1, ADAMTS7, SNRNP70, SOX12, ENC1, B4GALT2, VPS37B, MGRN1, AL589743.1, CNOT3, ADGRL1, TRIM24, UBTF, DVL3, MRC2, CFAP44, ADAMTS10, TRIOBP, MT-ND6,
RHBDL1, STX1B, ITGA7, UBE2R2, MEN1, DLG4, ATXN2L, CELF3, SFSWAP, DCHS1, REEP2, PPP1R9B, GPSM1, RAC3, POM121, ATAT1, PRRC2A, ARHGEF7, CHST10, FGFRL1, ABCA2, NNAT, CICP16, KCTD15, ADGRA1,
SRRM2, CCNI, WIPF2, ELFN1, PPAN-P2RY11, EFS, ZNF445, TEAD3, CAMK2N2, GNAS, MARK4, RFX2, CLSTN3, RERE, TRIM33, B3GAT1, C1QL1, TSC2, SEPTIN5, NPR2, PABPN1, SEMA3F, LARP1, LINGO1, DAG1,
TCERG1, RP11-1007J8.1, IRS2, EFNB1, BCR, FBXL19, MTATP6P1, DMTN, SS18L1, MEGF8, SLC22A17, NOTCH3, MT-ND5, ASS1, RTN4RL2, CNTFR, DKK3, MARK3, SEMA5B, APC2, SYN1, TOB2, TNRC6A, CDH24, CHD7,
YJEFN3, DDX39B, MATCAP1, PLXNA3, DLGAP4, VARS2, CSDC2, SLC16A2, PIANP, VSTM2L, TSPAN11, NBEAL1, JUND, RP11-231C14.4, LRRC4B, IGF2BP1, EVI5L, MAPK8IP1, MPZ, MAZ, SLIT1, PLCD3, ZNF48, PCDHGC4, GSE1,
PSD, SOX2, BBS1, PRAF2, CELSR1, RP11-299H22.3, TTYH1, ADD1, CNIH2, PLCG1, CACNB1, NLGN2, ZNF213, LOXHD1, TAF4, LRRC37BP1, RGMA, SPEN, DNMT3A, THRA, MDFI, LY6H, NCOA6, HCFC1, PALM,
DDR1, MAST2, PLXNB3, KMT2D, HIPK2, PTK7, TAF6, SORCS2, PTOV1, CACNG7, CLSTN1, NACAD, TMEM59L, LRFN1, DBNDD1, OLIG2, PLPPR2, TGFB1, BRSK1, SAMD14, OR7E94P, DUSP26, ATP9A, SPRY4, ZBTB7A,
SIN3B, CASKIN1, KHSRP, SPEG, LTBP3, PCBP4, MAGED1, GOLGA2P7, SETD1B, PCDHGC3, SLC35E1, NLGN3, ARHGAP35, PIK3C2B, FRMD4A, CLEC18B, PITPNM3, TMEM108, CORO2B, CTC-471F3.5, PDAP1, LSM14B, SH3BP4, GSK3A, PODXL2,
ADGRB2, MTCL2, NKAIN1, KAT6B, ILF3, C12orf76, ADGRG1, L1CAM, TMEM240, NFIX, AGAP2, GAL3ST3, SBK1, CRACD, SH3RF1, RND2, RAB11FIP3, NPIPA1, DPY19L3, ZNF853, DTX3, SDC3, TLX3, IPO9, CADM4

Transcription factor: AHDC1 (AT-hook DNA binding motif containing 1)
